# hereditary angioedema with normal C1inh not related to F12 or PLG variant

Organism: Homo sapiens
Source: GenCC gene-disease validity submissions

Genes (4):
- ANGPT1 (angiopoietin 1): supportive (autosomal dominant, Orphanet) PMID:28601681
- HS3ST6 (heparan sulfate-glucosamine 3-sulfotransferase 6): supportive (autosomal dominant, Orphanet) PMID:33799813
- KNG1 (kininogen 1): supportive (autosomal dominant, Orphanet) PMID:33059692
- MYOF (myoferlin): supportive (autosomal dominant, Orphanet) PMID:33508266

Identifier: MONDO:0035734
